Organism: Mus musculus
Source: singleCellBase
Tissue: Cochlea

Markers, PMID 32404924 (5):
Cnp, Cryab, Mbp, Mpz, Pmp22

Cell type: Glial cells, Cochlea
Papers: Characterization of the development of the Mouse cochlear epithelium at the single cell level
